SPRR2D (Homo sapiens): relations recorded in curated interaction databases

SPRR2D interacts with ADAR (IntAct) [PMID 22810585]; CCR1 (BioGRID) [PMID 33961781]; EGFR (BioGRID) [PMID 36736316]; ESR2 (BioGRID) [PMID 29509190]; FAAP100 (BioGRID) [PMID 33961781]; FHIP2A (IntAct) [PMID 34882091]; GID8 (IntAct/BioGRID) [PMID 27173435]; HAL (BioGRID) [PMID 33961781]; ITGA9 (BioGRID) [PMID 33961781]; MAPK6 (IntAct/BioGRID) [PMID 21900206]; PKN1 (IntAct/BioGRID) [PMID 21900206]; PPP2R2B (BioGRID) [PMID 33961781]; PTK6 (BioGRID) [PMID 36736316]; SERPINB4 (BioGRID) [PMID 24981860]; SFMBT1 (IntAct/BioGRID) [PMID 24981860]; USP13 (IntAct) [PMID 16169070].